# increased total fat pad weight

Organism: Mus musculus
Source: Mouse Genome Informatics, Mammalian Phenotype annotations of single-gene genotypes

greater than average weight of the fat pads

Genes whose perturbation gives this phenotype (13):
- Mecp2 (methyl CpG binding protein 2): Mecp2<tm1.1Bird>/Y PMID:18321865
- Rdh1 (retinol dehydrogenase 1 (all trans)): Rdh1<tm1.1Jln>/Rdh1<tm1.1Jln> PMID:17435174
- Lpl (lipoprotein lipase): Lpl<tm1Bres>/Lpl<+> PMID:18344982
- Npy2r (neuropeptide Y receptor Y2): Npy2r<tm1Pern>/Npy2r<tm1Pern> PMID:10502824
- Oca2 (oculocutaneous albinism II): Oca2<p-23DFiOD>/Oca2<p-x> PMID:11074018; Oca2<p-30PUb>/Oca2<p-x> PMID:15051828
- Prox1 (prospero homeobox 1): Prox1<tm1Gco>/Prox1<+> PMID:16170315
- Fshr (follicle stimulating hormone receptor): Fshr<tm1Saco>/Fshr<tm1Saco> PMID:11089565
- Il18 (interleukin 18): Il18<tm1Aki>/Il18<tm1Aki> PMID:17578927
- Sat1 (spermidine/spermine N1-acetyl transferase 1): Sat1<tm1Alh>/Sat1<tm1Alh> PMID:17189273
- Bmal1 (basic helix-loop-helix ARNT like 1): Bmal1<tm1Bra>/Bmal1<tm1Bra> PMID:16143109
- Sln (sarcolipin): Sln<tm1Peri>/Sln<tm1Peri> PMID:22961106
- Ccl2 (C-C motif chemokine ligand 2): Ccl2<tm1Rol>/Ccl2<tm1Rol> PMID:17473219
- Alox5 (arachidonate 5-lipoxygenase): Alox5<tm1Fun>/Alox5<tm1Fun> PMID:16200066

Identifier: MP:0008908
Synonyms: increased total fat body weight
Parent terms: is a abnormal total fat pad weight
